Phenotype: chemical compound accumulation: increased (glyceraldehyde 3-phosphate)
Species: Saccharomyces cerevisiae S288C
Database: Saccharomyces Genome Database phenotype annotations
Parent terms: is a chemical compound accumulation: increased

Genes whose perturbation gives this phenotype (1):
- CDC48 (AAA family ATPase CDC48): conditional, classical genetics, significant increase in glyceraldehyde 3-phosphate relative to wt PMID:36761826
